# 5-methyltetrahydropteroyltriglutamate-homocysteine S-methyltransferase activity

Organism: Arabidopsis thaliana
Source: Gene Ontology annotations
Aspect: molecular function
Evidence codes: IBA biological aspect of ancestor; IDA direct assay; IEA electronic annotation

Catalysis of the reaction: 5-methyltetrahydropteroyltri-L-glutamate + L-homocysteine = L-methionine + tetrahydropteroyltri-L-glutamate.

Genes annotated directly (3):
- MS2: enables, IEA; IBA
- MS3 (methionine synthase 3): enables, IEA; IBA
- ATMS1 (Cobalamin-independent synthase family protein): enables, IDA PMID:15024005; IEA; IBA

Identifier: GO:0003871
Synonyms: cobalamin-independent methionine synthase activity
Parent terms: is a S-methyltransferase activity
